ELP5 (Homo sapiens): relations recorded in MSigDB transcription factor motif sets

ELP5 has its expression controlled by ETS2; ITGAL; NF1; NRF1; TAL1; TCF3; TCF4; TFAP2A; TFAP2C.